Organism: Mus musculus
Source: miEAA, GO Annotations indirect mature

microRNAs (113):
mmu-miR-105, mmu-miR-10a-5p, mmu-miR-10b-5p, mmu-miR-1192, mmu-miR-124-3p, mmu-miR-1264-3p, mmu-miR-129-5p, mmu-miR-136-5p, mmu-miR-150-5p, mmu-miR-15a-5p, mmu-miR-16-5p, mmu-miR-17-5p, mmu-miR-181a-5p, mmu-miR-181b-5p, mmu-miR-181c-5p, mmu-miR-181d-5p, mmu-miR-1896, mmu-miR-190a-5p, mmu-miR-1933-5p, mmu-miR-195a-5p, mmu-miR-1971, mmu-miR-1981-5p, mmu-miR-1b-3p, mmu-miR-21a-5p, mmu-miR-223-3p,
mmu-miR-26a-5p, mmu-miR-291a-3p, mmu-miR-294-3p, mmu-miR-295-3p, mmu-miR-297b-3p, mmu-miR-298-5p, mmu-miR-29c-3p, mmu-miR-301b-3p, mmu-miR-302a-3p, mmu-miR-302b-3p, mmu-miR-302d-3p, mmu-miR-3059-5p, mmu-miR-3064-5p, mmu-miR-3073a-5p, mmu-miR-3076-3p, mmu-miR-3085-3p, mmu-miR-30a-5p, mmu-miR-30c-5p, mmu-miR-30e-5p, mmu-miR-3100-3p, mmu-miR-3110-5p, mmu-miR-3113-5p, mmu-miR-324-3p, mmu-miR-328-3p, mmu-miR-329-3p,
mmu-miR-337-3p, mmu-miR-339-5p, mmu-miR-340-5p, mmu-miR-342-3p, mmu-miR-3474, mmu-miR-34b-5p, mmu-miR-362-3p, mmu-miR-362-5p, mmu-miR-377-3p, mmu-miR-3961, mmu-miR-3965, mmu-miR-425-5p, mmu-miR-452-3p, mmu-miR-466a-3p, mmu-miR-466d-3p, mmu-miR-466d-5p, mmu-miR-466e-3p, mmu-miR-466f-3p, mmu-miR-466f-5p, mmu-miR-466h-5p, mmu-miR-466i-3p, mmu-miR-466i-5p, mmu-miR-466j, mmu-miR-466k, mmu-miR-466l-5p,
mmu-miR-466m-3p, mmu-miR-466m-5p, mmu-miR-466n-3p, mmu-miR-466n-5p, mmu-miR-466o-3p, mmu-miR-466q, mmu-miR-467f, mmu-miR-467g, mmu-miR-470-5p, mmu-miR-495-3p, mmu-miR-497a-5p, mmu-miR-499-5p, mmu-miR-5104, mmu-miR-5106, mmu-miR-5125, mmu-miR-5127, mmu-miR-542-3p, mmu-miR-543-3p, mmu-miR-582-3p, mmu-miR-590-3p, mmu-miR-666-3p, mmu-miR-669c-3p, mmu-miR-669f-3p, mmu-miR-669m-3p, mmu-miR-669m-5p,
mmu-miR-672-3p, mmu-miR-679-5p, mmu-miR-686, mmu-miR-692, mmu-miR-704, mmu-miR-706, mmu-miR-709, mmu-miR-743a-3p, mmu-miR-743b-3p, mmu-miR-7a-5p, mmu-miR-7b-5p, mmu-miR-871-5p, mmu-miR-881-3p

microRNA set: telomere maintenance (GO:0000723)
